GOMF_3_OVERHANG_SINGLE_STRANDED_DNA_ENDONUCLEASE_ACTIVITY
Mus musculus, MSigDB 2026.2.Mm, GO molecular function

3' overhang single-stranded DNA endonuclease activity

Exact source: GO:1990599

Members (6):
Aste1, Ercc1, Ercc4, Snd1, Xrcc1, Xrcc4
